# axoneme assembly (GO:0035082)

Organism: Mus musculus
Source: miEAA, GO Annotations indirect mature

microRNAs (42):
- mmu-miR-10a-5p
- mmu-miR-10b-5p
- mmu-miR-1195
- mmu-miR-1199-5p
- mmu-miR-124-3p
- mmu-miR-136-5p
- mmu-miR-139-5p
- mmu-miR-1839-5p
- mmu-miR-1946a
- mmu-miR-1946b
- mmu-miR-297a-5p
- mmu-miR-298-5p
- mmu-miR-3064-5p
- mmu-miR-3082-3p
- mmu-miR-3082-5p
- mmu-miR-3085-3p
- mmu-miR-3089-5p
- mmu-miR-31-5p
- mmu-miR-3102-5p
- mmu-miR-329-3p
- mmu-miR-339-5p
- mmu-miR-362-3p
- mmu-miR-363-5p
- mmu-miR-452-5p
- mmu-miR-466d-5p
- mmu-miR-466f-3p
- mmu-miR-466i-5p
- mmu-miR-466k
- mmu-miR-466l-5p
- mmu-miR-467f
- mmu-miR-5123
- mmu-miR-546
- mmu-miR-665-3p
- mmu-miR-669m-3p
- mmu-miR-686
- mmu-miR-690
- mmu-miR-706
- mmu-miR-709
- mmu-miR-759
- mmu-miR-7b-5p
- mmu-miR-804
- mmu-miR-876-5p
